Cul2-RING ubiquitin ligase complex (GO:0031462)
Homo sapiens, miEAA, GO Annotations indirect mature

microRNAs (764):
hsa-let-7b-5p hsa-let-7d-5p hsa-miR-100-5p hsa-miR-103a-3p hsa-miR-103b hsa-miR-106a-5p hsa-miR-106b-5p hsa-miR-10a-5p hsa-miR-10b-3p hsa-miR-10b-5p hsa-miR-1180-3p hsa-miR-1183 hsa-miR-1184 hsa-miR-1193 hsa-miR-1197 hsa-miR-1200 hsa-miR-1205 hsa-miR-1207-5p hsa-miR-122-5p hsa-miR-1224-5p hsa-miR-1227-3p hsa-miR-1229-5p hsa-miR-1233-5p hsa-miR-1237-5p hsa-miR-1248
hsa-miR-1250-3p hsa-miR-1253 hsa-miR-1258 hsa-miR-125a-3p hsa-miR-125a-5p hsa-miR-125b-5p hsa-miR-1261 hsa-miR-1265 hsa-miR-1267 hsa-miR-1273h-5p hsa-miR-1277-5p hsa-miR-1278 hsa-miR-1279 hsa-miR-128-3p hsa-miR-1285-5p hsa-miR-1287-5p hsa-miR-129-5p hsa-miR-1292-3p hsa-miR-1295b-5p hsa-miR-1299 hsa-miR-1303 hsa-miR-1304-3p hsa-miR-1305 hsa-miR-130b-5p hsa-miR-132-3p
hsa-miR-1324 hsa-miR-133a-5p hsa-miR-134-5p hsa-miR-1343-3p hsa-miR-138-1-3p hsa-miR-138-5p hsa-miR-140-3p hsa-miR-142-5p hsa-miR-143-5p hsa-miR-144-3p hsa-miR-146a-3p hsa-miR-148a-3p hsa-miR-149-3p hsa-miR-149-5p hsa-miR-150-5p hsa-miR-151a-3p hsa-miR-153-3p hsa-miR-153-5p hsa-miR-155-5p hsa-miR-15a-5p hsa-miR-15b-5p hsa-miR-16-5p hsa-miR-17-3p hsa-miR-17-5p hsa-miR-181a-2-3p
hsa-miR-181a-5p hsa-miR-181b-2-3p hsa-miR-181b-3p hsa-miR-181b-5p hsa-miR-181c-5p hsa-miR-181d-5p hsa-miR-1827 hsa-miR-183-3p hsa-miR-186-3p hsa-miR-186-5p hsa-miR-187-5p hsa-miR-188-3p hsa-miR-18a-3p hsa-miR-18a-5p hsa-miR-190a-3p hsa-miR-1910-3p hsa-miR-1912-3p hsa-miR-1914-5p hsa-miR-194-5p hsa-miR-195-3p hsa-miR-195-5p hsa-miR-196a-5p hsa-miR-197-3p hsa-miR-197-5p hsa-miR-1976
hsa-miR-19a-3p hsa-miR-19b-3p hsa-miR-200b-3p hsa-miR-200c-3p hsa-miR-200c-5p hsa-miR-204-5p hsa-miR-205-3p hsa-miR-205-5p hsa-miR-2052 hsa-miR-20a-3p hsa-miR-20a-5p hsa-miR-20b-3p hsa-miR-20b-5p hsa-miR-21-5p hsa-miR-211-5p hsa-miR-2110 hsa-miR-212-3p hsa-miR-212-5p hsa-miR-215-3p hsa-miR-216a-3p hsa-miR-216b-3p hsa-miR-216b-5p hsa-miR-218-5p hsa-miR-219a-2-3p hsa-miR-221-3p
hsa-miR-221-5p hsa-miR-222-3p hsa-miR-224-3p hsa-miR-224-5p hsa-miR-2276-3p hsa-miR-2276-5p hsa-miR-2392 hsa-miR-24-3p hsa-miR-2467-3p hsa-miR-25-3p hsa-miR-26a-5p hsa-miR-26b-3p hsa-miR-26b-5p hsa-miR-27a-3p hsa-miR-27b-3p hsa-miR-296-5p hsa-miR-297 hsa-miR-299-3p hsa-miR-29a-3p hsa-miR-29b-3p hsa-miR-29c-3p hsa-miR-302a-3p hsa-miR-302a-5p hsa-miR-302b-3p hsa-miR-302c-3p
hsa-miR-302c-5p hsa-miR-302d-3p hsa-miR-302e hsa-miR-30a-5p hsa-miR-30b-3p hsa-miR-30b-5p hsa-miR-30c-1-3p hsa-miR-30c-2-3p hsa-miR-30c-5p hsa-miR-30d-5p hsa-miR-30e-5p hsa-miR-31-5p hsa-miR-3117-3p hsa-miR-3118 hsa-miR-3120-5p hsa-miR-3121-3p hsa-miR-3122 hsa-miR-3123 hsa-miR-3126-3p hsa-miR-3130-5p hsa-miR-3132 hsa-miR-3135b hsa-miR-3136-5p hsa-miR-3140-5p hsa-miR-3143
hsa-miR-3144-5p hsa-miR-3145-3p hsa-miR-3148 hsa-miR-3149 hsa-miR-3151-5p hsa-miR-3158-5p hsa-miR-3160-3p hsa-miR-3163 hsa-miR-3165 hsa-miR-3166 hsa-miR-3173-3p hsa-miR-3175 hsa-miR-3176 hsa-miR-3178 hsa-miR-3179 hsa-miR-3180 hsa-miR-3180-3p hsa-miR-3181 hsa-miR-3185 hsa-miR-3190-5p hsa-miR-3191-3p hsa-miR-3192-5p hsa-miR-3196 hsa-miR-3199 hsa-miR-32-5p
hsa-miR-324-3p hsa-miR-324-5p hsa-miR-331-3p hsa-miR-335-3p hsa-miR-335-5p hsa-miR-338-5p hsa-miR-339-5p hsa-miR-340-5p hsa-miR-345-3p hsa-miR-346 hsa-miR-34a-5p hsa-miR-34c-5p hsa-miR-3529-5p hsa-miR-3605-5p hsa-miR-3606-3p hsa-miR-3609 hsa-miR-3612 hsa-miR-3613-3p hsa-miR-3615 hsa-miR-3616-3p hsa-miR-3622a-5p hsa-miR-3622b-5p hsa-miR-363-3p hsa-miR-363-5p hsa-miR-3646
hsa-miR-3649 hsa-miR-3652 hsa-miR-3655 hsa-miR-365a-5p hsa-miR-365b-5p hsa-miR-3661 hsa-miR-3662 hsa-miR-3663-3p hsa-miR-3664-5p hsa-miR-3665 hsa-miR-367-3p hsa-miR-3671 hsa-miR-3674 hsa-miR-3681-3p hsa-miR-3682-3p hsa-miR-3682-5p hsa-miR-3685 hsa-miR-3689a-3p hsa-miR-3689b-3p hsa-miR-3689c hsa-miR-3689d hsa-miR-369-3p hsa-miR-3691-5p hsa-miR-3692-3p hsa-miR-3714
hsa-miR-371a-5p hsa-miR-371b-5p hsa-miR-372-3p hsa-miR-372-5p hsa-miR-373-3p hsa-miR-373-5p hsa-miR-374a-5p hsa-miR-374b-3p hsa-miR-374b-5p hsa-miR-376a-5p hsa-miR-377-3p hsa-miR-377-5p hsa-miR-379-3p hsa-miR-379-5p hsa-miR-380-3p hsa-miR-382-5p hsa-miR-383-3p hsa-miR-384 hsa-miR-3909 hsa-miR-3913-3p hsa-miR-3913-5p hsa-miR-3915 hsa-miR-3919 hsa-miR-3922-3p hsa-miR-3925-5p
hsa-miR-3926 hsa-miR-3927-3p hsa-miR-3938 hsa-miR-3942-3p hsa-miR-3960 hsa-miR-3973 hsa-miR-3976 hsa-miR-3978 hsa-miR-410-3p hsa-miR-411-3p hsa-miR-411-5p hsa-miR-423-3p hsa-miR-424-5p hsa-miR-4251 hsa-miR-4252 hsa-miR-4257 hsa-miR-4262 hsa-miR-4266 hsa-miR-4271 hsa-miR-4279 hsa-miR-4282 hsa-miR-4286 hsa-miR-4287 hsa-miR-4288 hsa-miR-429
hsa-miR-4291 hsa-miR-4292 hsa-miR-4293 hsa-miR-4305 hsa-miR-4307 hsa-miR-4308 hsa-miR-431-5p hsa-miR-4310 hsa-miR-4312 hsa-miR-4315 hsa-miR-4319 hsa-miR-432-3p hsa-miR-4323 hsa-miR-4324 hsa-miR-4325 hsa-miR-4326 hsa-miR-4420 hsa-miR-4421 hsa-miR-4422 hsa-miR-4424 hsa-miR-4430 hsa-miR-4433a-3p hsa-miR-4435 hsa-miR-4436b-3p hsa-miR-4438
hsa-miR-4439 hsa-miR-4446-5p hsa-miR-4447 hsa-miR-4451 hsa-miR-4452 hsa-miR-4456 hsa-miR-4463 hsa-miR-4467 hsa-miR-4469 hsa-miR-4472 hsa-miR-4473 hsa-miR-4475 hsa-miR-4477a hsa-miR-4482-3p hsa-miR-4482-5p hsa-miR-4486 hsa-miR-4487 hsa-miR-4488 hsa-miR-4490 hsa-miR-4494 hsa-miR-4495 hsa-miR-4497 hsa-miR-449a hsa-miR-449b-5p hsa-miR-450a-1-3p
hsa-miR-450b-3p hsa-miR-4513 hsa-miR-4514 hsa-miR-4519 hsa-miR-452-3p hsa-miR-4524a-3p hsa-miR-4524b-3p hsa-miR-4537 hsa-miR-4539 hsa-miR-455-3p hsa-miR-4632-5p hsa-miR-4633-3p hsa-miR-4634 hsa-miR-4635 hsa-miR-4638-5p hsa-miR-4640-5p hsa-miR-4645-3p hsa-miR-4645-5p hsa-miR-4648 hsa-miR-4649-5p hsa-miR-4650-3p hsa-miR-4652-5p hsa-miR-4654 hsa-miR-4659a-3p hsa-miR-4659b-3p
hsa-miR-4662a-5p hsa-miR-4668-5p hsa-miR-4672 hsa-miR-4673 hsa-miR-4678 hsa-miR-4680-3p hsa-miR-4682 hsa-miR-4685-3p hsa-miR-4689 hsa-miR-4690-5p hsa-miR-4692 hsa-miR-4694-3p hsa-miR-4695-3p hsa-miR-4695-5p hsa-miR-4696 hsa-miR-4697-5p hsa-miR-4698 hsa-miR-4700-3p hsa-miR-4709-3p hsa-miR-4710 hsa-miR-4711-3p hsa-miR-4713-3p hsa-miR-4713-5p hsa-miR-4714-5p hsa-miR-4722-3p
hsa-miR-4722-5p hsa-miR-4724-5p hsa-miR-4725-3p hsa-miR-4725-5p hsa-miR-4726-5p hsa-miR-4728-5p hsa-miR-4732-3p hsa-miR-4732-5p hsa-miR-4736 hsa-miR-4740-3p hsa-miR-4747-5p hsa-miR-4751 hsa-miR-4753-3p hsa-miR-4755-5p hsa-miR-4757-5p hsa-miR-4760-5p hsa-miR-4762-5p hsa-miR-4763-3p hsa-miR-4764-5p hsa-miR-4766-5p hsa-miR-4768-3p hsa-miR-4769-5p hsa-miR-4771 hsa-miR-4779 hsa-miR-4781-3p
hsa-miR-4782-5p hsa-miR-4790-5p hsa-miR-4793-3p hsa-miR-4796-3p hsa-miR-4803 hsa-miR-483-5p hsa-miR-484 hsa-miR-488-3p hsa-miR-489-3p hsa-miR-490-3p hsa-miR-491-5p hsa-miR-492 hsa-miR-493-3p hsa-miR-499a-3p hsa-miR-499b-3p hsa-miR-5003-3p hsa-miR-5004-5p hsa-miR-5006-3p hsa-miR-5008-5p hsa-miR-500b-3p hsa-miR-5011-5p hsa-miR-502-3p hsa-miR-504-3p hsa-miR-504-5p hsa-miR-508-5p
hsa-miR-5087 hsa-miR-5088-3p hsa-miR-509-3p hsa-miR-5100 hsa-miR-511-5p hsa-miR-512-3p hsa-miR-513a-3p hsa-miR-513a-5p hsa-miR-513c-3p hsa-miR-513c-5p hsa-miR-514a-3p hsa-miR-514a-5p hsa-miR-514b-3p hsa-miR-514b-5p hsa-miR-516b-5p hsa-miR-517-5p hsa-miR-5186 hsa-miR-5187-3p hsa-miR-5190 hsa-miR-5196-5p hsa-miR-5197-3p hsa-miR-5197-5p hsa-miR-519a-3p hsa-miR-519b-3p hsa-miR-519c-3p
hsa-miR-519d-3p hsa-miR-520a-3p hsa-miR-520b-3p hsa-miR-520c-3p hsa-miR-520d-3p hsa-miR-520e-3p hsa-miR-520f-3p hsa-miR-520f-5p hsa-miR-520g-3p hsa-miR-520h hsa-miR-522-3p hsa-miR-526b-3p hsa-miR-526b-5p hsa-miR-541-3p hsa-miR-544b hsa-miR-548a-3p hsa-miR-548a-5p hsa-miR-548aa hsa-miR-548ab hsa-miR-548ac hsa-miR-548ad-5p hsa-miR-548ae-3p hsa-miR-548ae-5p hsa-miR-548ah-3p hsa-miR-548ah-5p
hsa-miR-548aj-3p hsa-miR-548ak hsa-miR-548am-3p hsa-miR-548am-5p hsa-miR-548ap-3p hsa-miR-548ap-5p hsa-miR-548aq-3p hsa-miR-548aq-5p hsa-miR-548ar-3p hsa-miR-548ar-5p hsa-miR-548as-3p hsa-miR-548as-5p hsa-miR-548at-3p hsa-miR-548au-3p hsa-miR-548au-5p hsa-miR-548av-5p hsa-miR-548ay-3p hsa-miR-548ay-5p hsa-miR-548az-3p hsa-miR-548b-5p hsa-miR-548bb-3p hsa-miR-548bb-5p hsa-miR-548c-5p hsa-miR-548d-3p hsa-miR-548d-5p
hsa-miR-548e-3p hsa-miR-548f-3p hsa-miR-548g-3p hsa-miR-548h-3p hsa-miR-548h-5p hsa-miR-548i hsa-miR-548j-3p hsa-miR-548j-5p hsa-miR-548k hsa-miR-548l hsa-miR-548o-5p hsa-miR-548s hsa-miR-548t-3p hsa-miR-548v hsa-miR-548w hsa-miR-548x-3p hsa-miR-548y hsa-miR-548z hsa-miR-550a-3p hsa-miR-550b-2-5p hsa-miR-550b-3p hsa-miR-552-3p hsa-miR-552-5p hsa-miR-5571-5p hsa-miR-5579-5p
hsa-miR-558 hsa-miR-5581-3p hsa-miR-5582-3p hsa-miR-559 hsa-miR-5590-3p hsa-miR-567 hsa-miR-568 hsa-miR-5680 hsa-miR-5681a hsa-miR-5682 hsa-miR-5683 hsa-miR-5684 hsa-miR-5692a hsa-miR-5692b hsa-miR-5692c hsa-miR-5693 hsa-miR-5698 hsa-miR-5699-3p hsa-miR-5706 hsa-miR-5708 hsa-miR-574-3p hsa-miR-576-3p hsa-miR-577 hsa-miR-578 hsa-miR-580-3p
hsa-miR-581 hsa-miR-584-5p hsa-miR-585-5p hsa-miR-605-3p hsa-miR-605-5p hsa-miR-6069 hsa-miR-607 hsa-miR-6074 hsa-miR-6081 hsa-miR-6083 hsa-miR-6086 hsa-miR-6089 hsa-miR-6128 hsa-miR-6131 hsa-miR-6132 hsa-miR-6134 hsa-miR-615-3p hsa-miR-616-5p hsa-miR-6165 hsa-miR-619-5p hsa-miR-623 hsa-miR-629-3p hsa-miR-631 hsa-miR-632 hsa-miR-638
hsa-miR-642a-5p hsa-miR-643 hsa-miR-645 hsa-miR-646 hsa-miR-649 hsa-miR-6499-3p hsa-miR-650 hsa-miR-6500-3p hsa-miR-6500-5p hsa-miR-6501-3p hsa-miR-6506-5p hsa-miR-6507-3p hsa-miR-6508-3p hsa-miR-651-3p hsa-miR-651-5p hsa-miR-6510-5p hsa-miR-6511a-5p hsa-miR-6512-3p hsa-miR-6513-5p hsa-miR-6516-5p hsa-miR-654-5p hsa-miR-655-5p hsa-miR-656-3p hsa-miR-657 hsa-miR-660-3p
hsa-miR-661 hsa-miR-665 hsa-miR-670-5p hsa-miR-6715b-3p hsa-miR-6720-5p hsa-miR-6724-5p hsa-miR-6727-3p hsa-miR-6729-5p hsa-miR-6730-3p hsa-miR-6730-5p hsa-miR-6731-5p hsa-miR-6733-3p hsa-miR-6735-5p hsa-miR-6740-3p hsa-miR-6742-3p hsa-miR-6742-5p hsa-miR-6744-3p hsa-miR-6745 hsa-miR-6747-3p hsa-miR-6752-3p hsa-miR-6757-5p hsa-miR-6758-3p hsa-miR-6758-5p hsa-miR-6768-5p hsa-miR-6769a-5p
hsa-miR-6769b-5p hsa-miR-6770-5p hsa-miR-6773-3p hsa-miR-6773-5p hsa-miR-6777-3p hsa-miR-6778-3p hsa-miR-6778-5p hsa-miR-6779-5p hsa-miR-6780a-3p hsa-miR-6780a-5p hsa-miR-6780b-5p hsa-miR-6783-3p hsa-miR-6783-5p hsa-miR-6785-5p hsa-miR-6787-3p hsa-miR-6788-5p hsa-miR-6791-3p hsa-miR-6791-5p hsa-miR-6792-5p hsa-miR-6796-5p hsa-miR-6799-5p hsa-miR-6800-3p hsa-miR-6804-5p hsa-miR-6807-5p hsa-miR-6809-5p
hsa-miR-6810-5p hsa-miR-6811-3p hsa-miR-6816-5p hsa-miR-6817-3p hsa-miR-6823-5p hsa-miR-6829-3p hsa-miR-6831-5p hsa-miR-6832-5p hsa-miR-6835-3p hsa-miR-6836-3p hsa-miR-6836-5p hsa-miR-6838-3p hsa-miR-6840-3p hsa-miR-6846-5p hsa-miR-6848-5p hsa-miR-6849-3p hsa-miR-6851-5p hsa-miR-6852-3p hsa-miR-6852-5p hsa-miR-6855-3p hsa-miR-6856-5p hsa-miR-6857-3p hsa-miR-6858-5p hsa-miR-6861-5p hsa-miR-6865-3p
hsa-miR-6867-3p hsa-miR-6868-5p hsa-miR-6869-5p hsa-miR-6871-3p hsa-miR-6871-5p hsa-miR-6872-3p hsa-miR-6873-3p hsa-miR-6873-5p hsa-miR-6875-3p hsa-miR-6878-3p hsa-miR-6878-5p hsa-miR-6879-3p hsa-miR-6879-5p hsa-miR-6883-5p hsa-miR-6891-5p hsa-miR-6892-3p hsa-miR-6894-5p hsa-miR-7106-5p hsa-miR-7109-3p hsa-miR-7110-3p hsa-miR-7113-3p hsa-miR-7150 hsa-miR-7151-3p hsa-miR-7152-3p hsa-miR-7157-5p
hsa-miR-7158-3p hsa-miR-7159-3p hsa-miR-760 hsa-miR-766-3p hsa-miR-769-3p hsa-miR-7703 hsa-miR-7705 hsa-miR-7843-5p hsa-miR-7851-3p hsa-miR-7854-3p hsa-miR-7977 hsa-miR-8052 hsa-miR-8054 hsa-miR-8057 hsa-miR-8061 hsa-miR-8063 hsa-miR-8072 hsa-miR-8073 hsa-miR-8077 hsa-miR-8085 hsa-miR-875-3p hsa-miR-877-3p hsa-miR-885-3p hsa-miR-887-5p hsa-miR-888-3p
hsa-miR-892c-5p hsa-miR-922 hsa-miR-924 hsa-miR-92a-2-5p hsa-miR-92a-3p hsa-miR-92b-3p hsa-miR-93-3p hsa-miR-93-5p hsa-miR-939-3p hsa-miR-942-5p hsa-miR-95-5p hsa-miR-9500 hsa-miR-98-5p hsa-miR-99a-5p
